# GO0000293 ferric chelate reductase activity

Organism: Homo sapiens
Source: miEAA, miRWalk GO mature

microRNAs (10):
hsa-miR-21-5p, hsa-miR-26b-5p, hsa-miR-18a-3p, hsa-miR-92a-3p, hsa-miR-301a-3p, hsa-miR-335-5p, hsa-miR-98-5p, hsa-miR-16-5p, hsa-let-7b-5p, hsa-miR-124-3p
